GO term: quinolinate biosynthetic process
Species: Escherichia coli K-12
Database: Gene Ontology annotations
Description: The chemical reactions and pathways resulting in the formation of quinolinate, the anion of quinolinic acid, also known as 2,3-pyridinedicarboxylic acid.
Identifier: GO:0019805
Synonyms: quinolinate anabolism; quinolinate biosynthesis; quinolinate formation; quinolinate synthesis
Parent terms: is a dicarboxylic acid biosynthetic process; is a quinolinate metabolic process; is a pyridine-containing compound biosynthetic process
Aspect: biological process
Evidence codes: IEA electronic annotation

Genes annotated directly (1):
- nadA (quinolinate synthase): involved in, IEA
